Organism: Homo sapiens
Source: Harmonizome dataset CCLE Cell Line Gene Expression Profiles
Set type: cell line
Association: gene-cell line associations by differential expression of gene across cell lines
Measurement: gene expression by microarray

High expression (358):
LOC100127974, PSKH1, AAR2, MANBAL, OSER1, GORASP2, FBXL14, MAN2B2, TRIM14, WFDC11, TRIM32, FOXJ2, USP5, SLC31A2, GABARAPL1, ATN1, AFAP1L2, PIGT, MLF2, YBX3, NDE1, SH3GL1, HSF1, N4BP1, PSMA7,
PPP2R2B, URM1, TOMM34, SPSB3, COQ4, SYS1, TOR1A, CFAP184, ZER1, TBC1D13, KLK9, TRIM29, TRIOBP, DYNLRB2, ACD, TNNT3, GALNS, ATP1A4, PI4K2A, RNF4, CIMAP1C, DHRS12, KLHL36, PSMD7, CD163L1,
LOC100289495, LPCAT3, MTG2, EEFSEC, TPRA1, OSBPL1A, TMEM250, ZNF205, DDX47, ZNFX1, CHMP1A, PEX11G, TULP3, HOXC13, RXRA, TP53TG1, PLEKHF1, LTBR, TBC1D2, CCM2, MICALL1, HIC1, TCF7L1, KLC3, JPT2,
ZNF385A, FKBP15, PHAF1, RAE1, SRC, ZNF384, KCNG1, TTI1, COPS7A, MED27, BCAR1, YWHAB, MAP3K4, IFT70B, CCT5, ARHGEF18, LARGE2, ZBTB4, OSBPL2, ZSWIM3, SH3GLB2, RIPOR1, TAPBPL, HEBP1, MLYCD,
TREX1, MYL7, CLTA, SURF1, HROB, MPLKIP, ADGRG1, LOC148709, IFT52, NEK11, AK8, RNF135, LINC00113, SHFL, CHTF8, CSNK2A2, DDA1, AGPAT2, CIAO2B, CABLES2, ZNF408, TESK1, PDGFA, DNAH5, TRADD,
MX2, NUBP2, ZAR1, SNHG11, MED10, OGDH, EVI5L, CNBD2, SYNDIG1, MMP12, SNCG, IST1, FBXL18, TINCR, WIPI2, DOLK, SPATA2, KRT13, CASQ2, CCDC127, COL17A1, ZNF213, IRF9, TBC1D10A, DLGAP4,
CDCA3, FAM181B, CFAP52, ZDHHC12, DTNB, DYRK4, CIAPIN1, HOXA-AS2, PPP1R3D, CYP1A1, PRAMEF11, IFI6, FOXM1, TNFRSF1A, EYA2, TFG, PDLIM1, DNAJA2, ADRM1, SLC41A3, SPACA9, PPP1R13L, LRRC23, OAS1, DNTTIP1,
ZNF319, EXOC3, BBS2, STX5, BCAM, CST2, LOC100506314, SACK1D, TRAF2, PPP1R11, ABTB1, CARD19, CYP3A7, FANK1, NEDD9, MEAK7, ZNF687, NUCB1, TOM1, NCAPD2, MXRA5, ELF4, KANK4, ISG15, PAK6,
TMEM129, BICD2, NOP2, MTUS2, TMEM231, SEC16A, FREY1, ETNK2, ZNF358, TRIM26, FHOD3, CORO2A, MED25, CFAP263, OAS2, NKIRAS2, STYXL1, FXYD3, CFAP43, SH3BP1, NELFB, SLC1A3, FBXW5, NIF3L1, DDX27,
BBLN, EDARADD, DHX58, BAG3, BLCAP, ZNF488, MROH8, INPP1, LOC400099, IDNK, DEDD2, PTGES, RNF20, NHLH2, WDR45, CDK20, PEX5, DEXI, ITPKC, FAM120AOS, GDE1, MBD6, OAS3, C1orf74, CCDC102A,
DUSP14, ADIPOR2, BORCS5, CLDN9, UBAP1, CLTRN, ORAI3, ILRUN, PPP1R14C, VAPB, UBE2C, MMP10, TMEM203, ASB6, MAEA, ZNF622, CMIP, MX1, JUP, CLMB, OTUD1, C1RL, PEDS1, CXorf58, EDC3,
ELOB, SLC35H1, PDLIM4, RIOK3, M6PR, TDRD7, CBY2, ROGDI, LOC100505478, TIAM2, REPS1, CDA, TRPV4, PIP4K2C, IFI35, CTNNBL1, SLC46A1, BHLHE23, NAA60, CTSH, CTSV, IVL, NBR2, TMUB2, VAV2,
ZNF79, PPP4C, KLHL26, RHNO1, SLC25A43, CST5, TICAM1, EMC8, KIAA0513, TGM1, SPOUT1, SIRT5, FBXW4, ESS2, TEAD4, NR1D1, ZNF629, RNASE7, SPSB2, PTGS1, STRAP, SPATA2L, PARP9, PCDH7, ATP6V0D1,
FAM185A, GRN, CNKSR1, NT5DC4, RNF114, HERC6, ERC1, WHR1, KRT1, PEBP4, SPNS1, ERP44, RPS6KA4, LOC100507670, CD2BP2, ING4, PHLDA3, GALNT2, LOC440173, PGAP3, KCNA10, ACOT8, ARHGAP1, SUGT1P1, AIG1,
HSD17B3, CLEC7A, VIT, GPR107, DNAJB1, MTMR14, DERA, TGM5

Low expression (487):
UBE3A, ZRANB2, SMARCAD1, NIPA2, PTBP2, UHRF2, NOBOX, TUBGCP5, SND1-IT1, NBN, RCHY1, ROCK1, TMEM161B, PRG4, CEP83, RBM39, ABCE1, INO80D, PIKFYVE, MSANTD2, RANBP6, DLD, OTUD6B, ANKRD26, TAF2,
TIA1, CNTN3, SLC25A16, SIRT1, CDC37L1, SNORA72, GNL3, LYZL4, ZNF780B, G3BP2, BRWD1, LINC00311, GCM1, FCN1, PSMA3-AS1, LARP7, USP16, EFCC1, LINC00597, RABGGTB, DNAJB7, CCAR1, KDM4C, BDP1, BRD10,
NUDCD1, MKLN1, LUC7L3, CCNL2, ZNF146, BTAF1, TAF1B, EMC2, LARP1B, PPIP5K2, TECTA, ZNF780A, CYP3A4, TRBV25-1, MYSM1, DDX1, PNN, CLASP2, SLC4A7, KIDINS220, UQCRB, CSPP1, HTR5A, HCFC2, USP26,
LOC400654, EIF4A2, UBE2V2, IPMK, PTCD3, CCNT2, ASNSD1, MSS51, RXFP1, TBX18, DCAF13, ATM, BCL2L15, NKTR, UTP11, NMD3, SNORA74A, TERF1, TRMT10A, UBR5, AMY2B, EXOC5, MFN1, ITGA10, TRPM7,
FAM91A1, ROCK2, TMEM18, DKK2, UBXN8, SNORA61, GABRA4, CUL5, CCT8, VBP1, SCGB2A1, FOXC2, JADE1, SNTG1, AP3M1, ZC2HC1B, METAP2, DOCK3, CLSPN, PUM3, PLCXD2, CPB1, NAA25, KLHL8, WDR87,
PAXBP1, CCNL1, RC3H1, MIER1, ASB14, TRMT13, MTERF3, CCL13, CD28, ANKRD13C, SERTM1, LRCH3, NR2C1, USP8, WDR89, DOC2A, KCTD6, ETV3, USP29, LINC00427, LCORL, MIR99AHG, CYP8B1, CUL3, ZDHHC17,
PCDHGA11, RSAD1, SRSF1, EBLN2, ABRAXAS1, ALG13, RAPGEF6, SLC5A3, STYX, NOC3L, ZGRF1, NPTX2, USP45, BASP1-AS1, UBE2G2, RFX3, SLC24A4, ZFC3H1, ARMCX4, GPRASP1, RBM12B-AS1, RBM5, SLC23A3, LY6G5B, MDM4,
MACF1, LOC441601, CRYZL1, CBR4, UTP23, MAPK6, LRRC40, GLYATL1, TRIM51, MCM3AP, PPP4R3A, DDX3X, FSD1L, VPS13B, SNORD104, IL2, MMD, RPL11, GPD1L, PKD2L2, SRSF10, DPY19L3, ANKRD17, ELMOD2, EXOSC9,
LINC00545, ZNHIT6, RBM25, PHIP, GABPA, IMPA1, RARS1, LOC100506827, EXOG, PRPF38A, COL6A5, ZNF277, PVRIG, TMEM151B, NAA15, TLR8-AS1, SMC6, GAD2, UBA6, PRP4K, PM20D1, DEFB1, MATR3, AIMP1, ZNF143,
CFAP97, MFSD8, KCNJ3, NEUROD1, CCDC14, NLGN4Y, INTS8, POLK, CEP44, ADARB2, SLA2, CCDC110, ARFGEF1, USO1, ZNF767P, TLR7, RAD21-AS1, ATXN3L, CCN6, DCK, NCBP2, RBM6, PHF6, CHRDL2, OSTC,
COPS5, CLCN3, CACNG7, UBE4A, RSRC2, SOX11, BSN-DT, PRDX3, MYT1, GLMN, TEX41, WDFY4, RMDN1, FMO6P, ZNF37BP, FASTKD2, NOP16, URB1, PRPF39, HDAC10, MIR17HG, SELENOT, RBM28, C4BPA, TDRD10,
ACADM, CENPE, PNISR, XRCC2, KSR2, EIF3E, HOXA6, JAK2, MORC3, KCNH6, CD244, CCDC66, MTMR7, AKAP10, DCUN1D4, API5, KRT25, OR2H1, ZNF583, ZNF280D, CHST4, RASA2, DDR2, PPP2R3C, APOC1P1,
KRT12, RIOK2, ABCC4, TCHP, NDUFAF1, LHX8, NEMF, BLTP1, SPO11, PMS1, TTC3, THOC1, TAS2R4, JAK3, TRAV8-6, ZNF527, LOC401320, LINC02915, PGBD4, PTAR1, FLT3, NIPA1, DLG1, FYTTD1, OTUD3,
DYRK1A, ZNF749, LY86-AS1, ATP13A3, TMEM70, CREBZF, MALAT1, CENPC, MAK16, SCGN, RBBP4, SCFD1, RLIM, U2SURP, ZFTA, MZB1, POLG2, SKIC3, ABHD18, HNRNPU, DCAF1, CHM, FNDC7, GK5, SLC30A10,
ST7L, PILRB, USP48, CCDC47, PRPF38B, EIF4E, HSPA8, STAG1, APOOL, POP1, SLC7A3, ZNF26, NAP1L1, ARMC10, PAFAH1B2, AK3, ADAMTS9-AS1, FNBP4, RLF, THAP6, EMCN, MRPL39, DNTTIP2, N4BP2L2-IT2, SLC2A2,
CLTC-IT1, TRAPPC11, ZNF266, LINC02693, ECRG4, USP15, FOXE1, RBMY2FP, IPO7, LCOR, GTF2B, GXYLT1, RNGTT, ANKRD46, SCML2, SMR3A, RUFY3, HMGN5, MTDH, PPP3CB, ZNF696, NGLY1, APC, WDCP, TM9SF3,
LYSMD3, GML, ARMC1, TRPA1, NOAZFP, RAB40A, MLANA, TOP2B, CASD1, RAB11FIP2, CMPK1, YTHDF3, PMPCB, SNX25, XPO1, UBXN2B, CSDE1, NUP54, YY2, SDAD1, CDON, CRYGS, PCDHA2, FAM114A2, AGTPBP1,
CUTC, SLC25A32, MAPK8, TMEM168, LMX1A, RPS24, XRCC5, ACAT1, SNRNP48, CNOT7, SMC4, PDILT, ACAD8, LEO1, C6, CDRT15L2, DNAJB14, RBM4, SYNCRIP, STAP1, PLCD4, TYW3, BTBD1, SLC17A4, PAX2,
RIMS1, ZNF800, NOL10, PRSS21, HTR2B, ZHX1, HSP90AA1, NFATC2, NKAPL, SPINT3, ZNF84, BLOC1S6, CDH12, LRRTM2, OFCC1, CLEC4D, LSMEM1, HAND2-AS1, ZNF700, ABCC9, ZNF202, DDX21, FLJ35816, ADAT2, ZNF621,
C1orf220, TMEM50B, ZNF778, DEUP1, EID3, NOM1, ZNF25, E2F5, CHRM2, COPS2, PGBD2, HSF4

Gene set: NUGC2
Human gastric adenocarcinoma cell line established from a 56-year-old female. (BRENDA Tissue and Enzyme Source Ontology, BTO_0002596)
